Disease: paroxysmal dyskinesia
Species: Homo sapiens
Database: GenCC gene-disease validity submissions
Identifier: MONDO:0015427

Genes (2):
- KCNJ10 (potassium inwardly rectifying channel subfamily J member 10): strong (autosomal dominant, PanelApp Australia) PMID:11466414 PMID:19289823
- COMT (catechol-O-methyltransferase): moderate (autosomal dominant, Ambry Genetics)
